vascular endothelial growth factor receptor 1 binding
Sus scrofa, Gene Ontology annotations

Binding to a vascular endothelial growth factor receptor 1.

Identifier: GO:0043183
Synonyms: Flt-1 binding; VEGF receptor 1 binding; VEGFR 1 binding
Parent terms: is a vascular endothelial growth factor receptor binding
Aspect: molecular function
Evidence codes: IEA electronic annotation; ISS sequence or structural similarity

Genes annotated directly (1):
- VEGFA (vascular endothelial growth factor A): enables, IEA; ISS
